Disease: vulva cancer
Species: Rattus norvegicus
Database: Rat Genome Database disease ontology annotations
Description: A female reproductive organ cancer that is located in the vulva.
Identifier: DOID:1245
Synonyms: cancer of the vulva; cancer of vulva; Ca vulva; malignant neoplasm of vulva; malignant tumor of vulva; malignant vulvar tumor
Parent terms: is a female reproductive organ cancer; is a Vulvar Neoplasms
Child terms with annotated genes: vulva carcinoma (4)
Evidence codes: ISO sequence orthology

Genes annotated directly (8):
- Nos3 (nitric oxide synthase 3): disease progression, ISO PMID:15196865
- RT1-Db1 (RT1 class II, locus Db1): susceptibility, ISO PMID:12543794
- RT1-CE15 (RT1 class I, locus CE15): susceptibility, ISO PMID:12543794
- Tp53 (tumor protein p53): ISO from ClinVar PMID:15851479
- Mmp13 (matrix metallopeptidase 13): ISO PMID:10027405
- Akt1 (AKT serine/threonine kinase 1): severity, ISO PMID:22685591
- RT1-Bb (RT1 class II, locus Bb): susceptibility, ISO PMID:12543794
- RT1-CE16 (RT1 class I, locus CE16): susceptibility, ISO PMID:12543794

Further genes annotated to more specific terms (4):
- Sfn (stratifin)
- Cdc25c (cell division cycle 25C)
- Cdc25a (cell division cycle 25A)
- Cdc25b (cell division cycle 25B)
